PAK5 (p21 (RAC1) activated kinase 5)
Homo sapiens, KEA3, STRING.bind library

Content: physical partners from STRING

Interacting proteins (57):
ACTA1, AGRN, ARHGEF37, ARHGEF38, ARHGEF4, ARHGEF6, ARHGEF7, ARHGEF9, CHRM1, CHRNA1, CTTN, DAG1, DMD, DNMBP, DVL1, FER, FES, GIT2, ITGA1, ITGB1, LAMA1, LAMA2, LAMA3, LAMA4, LAMA5,
LAMB1, LAMB2, LAMB3, LAMC1, LAMC2, LAMC3, MET, MST1R, MUSK, NCF1, NCF4, NCK1, NCK2, NF2, PAK1, PAK2, PAK3, PAK4, PREX1, PREX2, PRMT5, PTK2, PXN, RAPSN, RHOD,
ROBO1, SLIT2, SPATA13, SRC, TIAM1, TIAM2, UTRN
